Organism: Mus musculus
Source: Mouse Genome Informatics, Mammalian Phenotype annotations of single-gene genotypes

Genes whose perturbation gives this phenotype (3):
- Fa2h (fatty acid 2-hydroxylase): Fa2h<tm1Meck>/Fa2h<tm1Meck> PMID:21628453
- Gjb6 (gap junction protein, beta 6): Gjb6<tm2.2Kwi>/Gjb6<tm2.2Kwi> PMID:24685692
- Plcd1 (phospholipase C, delta 1): Plcd1<tm1Tta>/Plcd1<tm1Tta> PMID:12805213

Phenotype: increased sebocyte number
greater than expected number of the highly specialized, sebum-producing epithelial cells of the sebaceous glands that release their content by rupture of the cell membrane and cellular degradation
Identifier: MP:0013378
Synonyms: increased acinar cell of sebaceous gland number; increased sebaceous epithelial cell number
Parent terms: is a abnormal sebocyte number
